Organism: Homo sapiens
Source: miEAA, miRPathDB GO Biological process mature

microRNAs (1):
hsa-miR-9-5p

microRNA set: positive regulation of NK T cell differentiation
